Organism: Mus musculus
Source: MSigDB 2026.2.Mm, Mammalian Phenotype Ontology

Members (5):
- Chtop (chromatin target of PRMT1)
- Lrp6 (low density lipoprotein receptor-related protein 6)
- Msgn1 (mesogenin 1)
- Shh (sonic hedgehog signaling molecule)
- T (brachyury, T-box transcription factor T)

Gene list: MP_ABSENT_VERTEBRAE
missing all of the bony segments of the spinal column
Exact source: MP:0000138
